Organism: Homo sapiens
Source: RegNetwork

Targets (3):
- BRF1 (BRF1 general transcription factor IIIB subunit)
- GTF3C3 (general transcription factor IIIC subunit 3)
- GTF3C4 (general transcription factor IIIC subunit 4)

Regulator: GTF3C5 (general transcription factor IIIC subunit 5)
